Organism: Homo sapiens
Source: Rat Genome Database disease ontology annotations
Evidence codes: IAGP association of genotype and phenotype

Genes annotated directly (2):
- TJP2 (tight junction protein 2): IAGP from ClinVar; IAGP from OMIM; IAGP from ClinVar PMID:16199547; 5 more
- ABCB11 (ATP binding cassette subfamily B member 11): IAGP from ClinVar PMID:20232290

Disease: progressive familial intrahepatic cholestasis 4
A progressive familial intrahepatic cholestasis characterized by autosomal recessive inheritance that has material basis in mutation in the TJP2 gene on chromosome 9q21.
Identifier: DOID:0070224
Synonyms: PFIC4; TJP2 deficit
Parent terms: is a autosomal recessive disease; is a progressive familial intrahepatic cholestasis
